GO term: response to anesthetic
Species: Mus musculus
Database: Gene Ontology annotations
Description: Any process that results in a change in state or activity of a cell or an organism (in terms of movement, secretion, enzyme production, gene expression, etc.) as a result of an anesthetic stimulus. An anesthetic is a substance that causes loss of feeling, awareness, or sensation.
Identifier: GO:0072347
Synonyms: response to anaesthetic
Parent terms: is a response to chemical
Aspect: biological process
Evidence codes: IEA electronic annotation; IMP mutant phenotype; ISO sequence orthology

Genes annotated directly (7):
- Casp3 (caspase 3): involved in, IEA
- Casp9 (caspase 9): involved in, IEA
- Gabrb3 (GABRB3, gamma-aminobutyric acid type A receptor subunit beta 3): acts upstream of or within, IMP (part of response to xenobiotic stimulus) PMID:16871063; IMP (part of response to xenobiotic stimulus) PMID:17319964; IMP PMID:17927825; IMP PMID:19555700; 2 more
- Gabrg2 (gamma-aminobutyric acid type A receptor, subunit gamma 2): involved in, ISO
- Kcnq1 (potassium voltage-gated channel, subfamily Q, member 1): involved in, ISO
- S100b (S100 protein, beta polypeptide, neural): involved in, IEA
- Slc1a1 (solute carrier family 1 (neuronal/epithelial high affinity glutamate transporter, system Xag), member 1): acts upstream of or within, IMP PMID:22221107; IMP PMID:24797327 | involved in, IMP (part of activation of protein kinase B activity; part of response to axon injury) PMID:23827345
